larval muscle system (part 1 of 3)
Drosophila melanogaster, Alliance of Genome Resources curated wild-type expression

Muscle system of the larva.

Identifier: FBbt:00000462
Synonyms: embryonic/larval muscle system
Parent terms: is a muscle system; part of larva
Child terms with annotated genes: larval muscle cell (954); larval somatic muscle (803)
Further genes annotated only to more specific terms: 408

Genes expressed here (742):
- 14-3-3zeta: (larval stage, immunohistochemistry) PMID:9292728
- 18w (18 wheeler): (embryonic stage 16, in situ reporter) PMID:7600965; (embryonic stage 14, in situ reporter) PMID:7600965; 1 more
- a6: (embryonic stage 16, RNA in situ); (embryonic stage 13, RNA in situ); 2 more
- Aatf: (embryonic stage 16, RNA in situ); (embryonic stage 14, RNA in situ); 2 more
- ab: (embryonic stage 17, transcript expression) PMID:7498790; (embryonic stage 13, RNA in situ); 10 more
- Abd-B: (embryonic stage 15, RNA in situ); (embryonic stage 16, RNA in situ); 2 more
- Acadvl: (embryonic stage 14, RNA in situ); (embryonic stage 16, RNA in situ); 2 more
- Acat2: (embryonic stage 15, RNA in situ); (embryonic stage 13, RNA in situ); 2 more
- Acbp1: (embryonic stage 15, RNA in situ); (embryonic stage 16, RNA in situ); 2 more
- Ack-like: (embryonic stage 14, RNA in situ); (embryonic stage 16, RNA in situ); 2 more
- Act57B: (embryonic stage 15, RNA in situ); (embryonic stage 14, RNA in situ); 3 more
- Act5C: (embryonic stage 16, RNA in situ); (embryonic stage 15, RNA in situ); 2 more
- Act87E: (embryonic stage 13, RNA in situ); (embryonic stage 14, RNA in situ); 3 more
- Actn: (embryonic stage 13, RNA in situ); (embryonic stage 14, RNA in situ); 2 more
- Ada3: (third instar larval stage, RNA in situ) PMID:17967867
- Adf1: (embryonic stage 14, RNA in situ); (embryonic stage 13, RNA in situ); 2 more
- Adgf-A: (embryonic stage 15, RNA in situ); (embryonic stage 14, RNA in situ); 2 more
- Adk2: (embryonic stage 13, RNA in situ); (embryonic stage 15, RNA in situ); 2 more
- Afg3l2: (embryonic stage 15, RNA in situ); (embryonic stage 14, RNA in situ); 2 more
- AGBE: (embryonic stage 14, RNA in situ); (embryonic stage 16, RNA in situ); 2 more
- Ahcy: (embryonic stage 16, RNA in situ); (embryonic stage 14, RNA in situ); 2 more
- Ak2: (embryonic stage 15, RNA in situ); (embryonic stage 14, RNA in situ); 2 more
- alpha-Est2: (embryonic stage 15, RNA in situ); (embryonic stage 13, RNA in situ); 2 more
- alpha-Man-Ia (alpha-Mannosidase class I a): (embryonic stage 16, RNA in situ) PMID:7729592
- alpha-PheRS: (embryonic stage 16, RNA in situ); (embryonic stage 14, RNA in situ); 2 more
- alpha-Spec (alpha Spectrin): (embryonic stage 15, RNA in situ); (embryonic stage 16, RNA in situ); 2 more
- alphaTub67C: (embryonic stage 14, RNA in situ); (embryonic stage 13, RNA in situ); 2 more
- anox: (embryonic stage 14, RNA in situ); (embryonic stage 16, RNA in situ); 2 more
- Antp: (embryonic stage 17, RNA in situ) PMID:1976090; (embryonic stage 16, RNA in situ) PMID:1976090; 1 more
- ap: (embryonic stage, RNA in situ) PMID:7600992; (embryonic stage, transcript expression) PMID:1349545
- Argk1: (embryonic stage 16, RNA in situ); (embryonic stage 14, RNA in situ); 2 more
- ArgRS: (embryonic stage 15, RNA in situ); (embryonic stage 14, RNA in situ); 2 more
- ari-1: (third instar larval stage, in situ reporter) PMID:29689197
- arm: (larval stage, protein expression) PMID:2225066
- Arpc1: (embryonic stage 13, RNA in situ); (embryonic stage 16, RNA in situ); 2 more
- Art3: (embryonic stage 13, RNA in situ); (embryonic stage 15, RNA in situ); 2 more
- Art8: (embryonic stage 13, RNA in situ); (embryonic stage 16, RNA in situ); 2 more
- AsnRS-m: (embryonic stage 16, RNA in situ); (embryonic stage 14, RNA in situ); 2 more
- ath: (embryonic stage 14, RNA in situ); (embryonic stage 15, RNA in situ); 2 more
- atos: (embryonic stage 16, RNA in situ); (embryonic stage 15, RNA in situ); 2 more
- ATPsynC: (embryonic stage 15, RNA in situ); (embryonic stage 13, RNA in situ); 2 more
- ATPsynD: (embryonic stage 14, RNA in situ); (embryonic stage 13, RNA in situ); 2 more
- ATPsyndelta: (embryonic stage 15, RNA in situ); (embryonic stage 14, RNA in situ); 2 more
- ATPsynF: (embryonic stage 15, RNA in situ); (embryonic stage 13, RNA in situ); 2 more
- ATPsynG: (embryonic stage 16, RNA in situ); (embryonic stage 13, RNA in situ); 2 more
- ATPsyngamma: (embryonic stage 16, RNA in situ); (embryonic stage 15, RNA in situ); 2 more
- ATPsynO: (embryonic stage 13, RNA in situ); (embryonic stage 14, RNA in situ); 2 more
- Atxn7: (embryonic stage 13, RNA in situ); (embryonic stage 16, RNA in situ); 2 more
- awd: (embryonic stage 15, RNA in situ); (embryonic stage 14, RNA in situ); 2 more
- bap: (embryonic stage 14, RNA in situ); (embryonic stage 15, RNA in situ); 2 more
- bchs: (embryonic stage, immunohistochemistry) PMID:19176804
- BckdhA: (embryonic stage 15, RNA in situ); (embryonic stage 16, RNA in situ); 2 more
- Bcs1 (Bcs1 chaperone): (embryonic stage 15, RNA in situ); (embryonic stage 14, RNA in situ); 2 more
- ben (bendless): (third instar larval stage, RNA in situ) PMID:8394720
- betaTub60D (beta-Tubulin at 60D): (embryonic stage 14, RNA in situ); (embryonic stage 16, RNA in situ); 2 more
- betaTub85D: (embryonic stage 16, RNA in situ); (embryonic stage 14, RNA in situ); 2 more
- bic: (embryonic stage 16, RNA in situ); (embryonic stage 15, RNA in situ); 2 more
- BigH1: (embryonic stage 13, RNA in situ); (embryonic stage 16, RNA in situ); 2 more
- blow: (embryonic stage 13, RNA in situ); (embryonic stage 15, RNA in situ); 2 more
- blp: (embryonic stage 15, RNA in situ); (embryonic stage 13, RNA in situ); 2 more
- brk: (embryonic stage 16, RNA in situ); (embryonic stage 14, RNA in situ); 2 more
- bt: (embryonic stage 14, RNA in situ); (embryonic stage 16, RNA in situ); 3 more
- bys: (embryonic stage 14, RNA in situ); (embryonic stage 15, RNA in situ); 2 more
- c12.1: (embryonic stage 14, RNA in situ); (embryonic stage 15, RNA in situ); 2 more
- Ca-Ma2d: (larval stage, immunohistochemistry) PMID:30093550
- CaBP1: (embryonic stage, RNA in situ) PMID:9770267
- CalpB: (embryonic stage 16, RNA in situ); (embryonic stage 14, RNA in situ); 2 more
- CanB2: (embryonic stage 13, RNA in situ); (embryonic stage 14, RNA in situ); 2 more
- capt: (embryonic stage 15, RNA in situ); (embryonic stage 16, RNA in situ); 2 more
- caz: (larval stage, in situ reporter) PMID:21881207
- cbt: (embryonic stage 15, RNA in situ); (embryonic stage 13, RNA in situ); 2 more
- Cchl: (embryonic stage 14, RNA in situ); (embryonic stage 13, RNA in situ); 2 more
- CCT1: (embryonic stage 14, RNA in situ); (embryonic stage 15, RNA in situ); 2 more
- CCT2: (embryonic stage 15, RNA in situ); (embryonic stage 14, RNA in situ); 2 more
- CCT3 (Chaperonin containing TCP1 subunit 3): (embryonic stage 15, RNA in situ); (embryonic stage 16, RNA in situ); 2 more
- CCT4: (embryonic stage 15, RNA in situ); (embryonic stage 16, RNA in situ); 2 more
- CCT5: (embryonic stage 14, RNA in situ); (embryonic stage 15, RNA in situ); 2 more
- CCT6: (embryonic stage 13, RNA in situ); (embryonic stage 15, RNA in situ); 2 more
- CCT8: (embryonic stage 15, RNA in situ); (embryonic stage 16, RNA in situ); 2 more
- Cdc42: (embryonic stage 15, RNA in situ); (embryonic stage 14, RNA in situ); 2 more
- Cdep: (embryonic stage 14, RNA in situ); (embryonic stage 15, RNA in situ); 2 more
- CG10132: (embryonic stage 13, RNA in situ); (embryonic stage 16, RNA in situ); 2 more
- CG10214: (embryonic stage 14, RNA in situ); (embryonic stage 15, RNA in situ); 2 more
- CG10286 (uncharacterized protein): (embryonic stage 14, RNA in situ); (embryonic stage 15, RNA in situ); 2 more
- CG10341 (uncharacterized protein): (embryonic stage 13, RNA in situ); (embryonic stage 14, RNA in situ); 2 more
- CG10462: (embryonic stage 16, RNA in situ); (embryonic stage 15, RNA in situ); 2 more
- CG10565: (embryonic stage 15, RNA in situ); (embryonic stage 13, RNA in situ); 2 more
- CG10638 (uncharacterized protein): (embryonic stage 16, RNA in situ); (embryonic stage 13, RNA in situ); 2 more
- CG10654: (embryonic stage 16, RNA in situ); (embryonic stage 14, RNA in situ); 2 more
- CG10669: (embryonic stage 13, RNA in situ); (embryonic stage 15, RNA in situ); 2 more
- CG10710: (embryonic stage 16, RNA in situ); (embryonic stage 15, RNA in situ); 2 more
- CG1074 (uncharacterized protein): (embryonic stage 13, RNA in situ); (embryonic stage 16, RNA in situ); 2 more
- CG11076: (embryonic stage 15, RNA in situ); (embryonic stage 13, RNA in situ); 2 more
- CG11151: (embryonic stage 15, RNA in situ); (embryonic stage 13, RNA in situ); 2 more
- CG11158: (embryonic stage 13, RNA in situ); (embryonic stage 14, RNA in situ); 2 more
- CG11267: (embryonic stage 14, RNA in situ); (embryonic stage 15, RNA in situ); 2 more
- CG11417 (uncharacterized protein): (embryonic stage 16, RNA in situ); (embryonic stage 14, RNA in situ); 2 more
- CG11444: (embryonic stage 16, RNA in situ); (embryonic stage 14, RNA in situ); 2 more
- CG11474: (embryonic stage 14, RNA in situ); (embryonic stage 16, RNA in situ); 2 more
- CG11523: (embryonic stage 16, RNA in situ); (embryonic stage 15, RNA in situ); 2 more
- CG11555: (embryonic stage 14, RNA in situ); (embryonic stage 16, RNA in situ); 2 more
- CG11583: (embryonic stage 14, RNA in situ); (embryonic stage 13, RNA in situ); 2 more
- CG11617: (embryonic stage 15, RNA in situ); (embryonic stage 13, RNA in situ); 2 more
- CG11658: (embryonic stage 16, RNA in situ); (embryonic stage 13, RNA in situ); 2 more
- CG11755: (embryonic stage 16, RNA in situ); (embryonic stage 14, RNA in situ); 2 more
- CG11771: (embryonic stage 14, RNA in situ); (embryonic stage 15, RNA in situ); 2 more
- CG11811: (embryonic stage 15, RNA in situ); (embryonic stage 14, RNA in situ); 2 more
- CG11837: (embryonic stage 16, RNA in situ); (embryonic stage 14, RNA in situ); 2 more
- CG11857: (embryonic stage 15, RNA in situ); (embryonic stage 14, RNA in situ); 2 more
- CG11858: (embryonic stage 15, RNA in situ); (embryonic stage 16, RNA in situ); 2 more
- CG11980: (embryonic stage 16, RNA in situ); (embryonic stage 13, RNA in situ); 2 more
- CG12091 (uncharacterized protein): (embryonic stage 16, RNA in situ); (embryonic stage 13, RNA in situ); 2 more
- CG12128: (embryonic stage 14, RNA in situ); (embryonic stage 15, RNA in situ); 2 more
- CG12134 (uncharacterized protein): (embryonic stage 13, RNA in situ); (embryonic stage 15, RNA in situ); 2 more
- CG12288: (embryonic stage 13, RNA in situ); (embryonic stage 14, RNA in situ); 2 more
- CG12576: (embryonic stage 16, RNA in situ); (embryonic stage 14, RNA in situ); 2 more
- CG12592: (embryonic stage 13, RNA in situ); (embryonic stage 16, RNA in situ); 2 more
- CG12608: (embryonic stage 15, RNA in situ); (embryonic stage 13, RNA in situ); 2 more
- CG12909: (embryonic stage 14, RNA in situ); (embryonic stage 15, RNA in situ); 2 more
- CG13005: (embryonic stage 15, RNA in situ); (embryonic stage 16, RNA in situ); 2 more
- CG13124: (embryonic stage 16, RNA in situ); (embryonic stage 13, RNA in situ); 2 more
- CG13126: (embryonic stage 15, RNA in situ); (embryonic stage 16, RNA in situ); 2 more
- CG13185 (uncharacterized protein): (embryonic stage 14, RNA in situ); (embryonic stage 15, RNA in situ); 2 more
- CG13220: (embryonic stage 15, RNA in situ); (embryonic stage 14, RNA in situ); 2 more
- CG13377: (embryonic stage 14, RNA in situ); (embryonic stage 16, RNA in situ); 2 more
- CG13506: (embryonic stage 16, RNA in situ); (embryonic stage 13, RNA in situ); 2 more
- CG1354: (embryonic stage 13, RNA in situ); (embryonic stage 16, RNA in situ); 2 more
- CG13551: (embryonic stage 14, RNA in situ); (embryonic stage 15, RNA in situ); 2 more
- CG1371: (embryonic stage 16, RNA in situ); (embryonic stage 15, RNA in situ); 2 more
- CG13850: (embryonic stage 15, RNA in situ); (embryonic stage 14, RNA in situ); 2 more
- CG13949: (embryonic stage 16, RNA in situ); (embryonic stage 14, RNA in situ); 2 more
- CG14109: (embryonic stage 14, RNA in situ); (embryonic stage 13, RNA in situ); 2 more
- CG1416: (embryonic stage 14, RNA in situ); (embryonic stage 15, RNA in situ); 2 more
- CG14207: (embryonic stage 13, RNA in situ); (embryonic stage 15, RNA in situ); 2 more
- CG14270 (uncharacterized protein): (embryonic stage 14, RNA in situ); (embryonic stage 13, RNA in situ); 2 more
- CG14309: (embryonic stage 13, RNA in situ); (embryonic stage 15, RNA in situ); 2 more
- CG14618: (embryonic stage 14, RNA in situ); (embryonic stage 16, RNA in situ); 2 more
- CG14655: (embryonic stage 16, RNA in situ); (embryonic stage 13, RNA in situ); 2 more
- CG14687: (embryonic stage 15, RNA in situ); (embryonic stage 16, RNA in situ); 2 more
- CG14805: (embryonic stage 13, RNA in situ); (embryonic stage 14, RNA in situ); 2 more
- CG15011 (uncharacterized protein): (embryonic stage 16, RNA in situ); (embryonic stage 13, RNA in situ); 2 more
- CG15117: (embryonic stage 16, RNA in situ); (embryonic stage 15, RNA in situ); 2 more
- CG15211: (embryonic stage 13, RNA in situ); (embryonic stage 15, RNA in situ); 2 more
- CG1542: (embryonic stage 16, RNA in situ); (embryonic stage 14, RNA in situ); 2 more
- CG15717: (embryonic stage 14, RNA in situ); (embryonic stage 16, RNA in situ); 2 more
- CG1598: (embryonic stage 13, RNA in situ); (embryonic stage 14, RNA in situ); 2 more
- CG1647 (uncharacterized protein): (embryonic stage 13, RNA in situ); (embryonic stage 16, RNA in situ); 2 more
- CG1648: (embryonic stage 14, RNA in situ); (embryonic stage 13, RNA in situ); 2 more
- CG1671 (uncharacterized protein): (embryonic stage 15, RNA in situ); (embryonic stage 13, RNA in situ); 2 more
- CG1674: (embryonic stage 14, RNA in situ); (embryonic stage 13, RNA in situ); 2 more
- CG17032: (embryonic stage 15, RNA in situ); (embryonic stage 13, RNA in situ); 2 more
- CG17385: (embryonic stage 13, RNA in situ); (embryonic stage 16, RNA in situ); 2 more
- CG17572: (embryonic stage 14, RNA in situ); (embryonic stage 16, RNA in situ); 2 more
- CG17593: (embryonic stage 14, RNA in situ); (embryonic stage 13, RNA in situ); 2 more
- CG1785: (embryonic stage 14, RNA in situ); (embryonic stage 16, RNA in situ); 2 more
- CG18273: (embryonic stage 15, RNA in situ); (embryonic stage 16, RNA in situ); 2 more
- CG1910 (uncharacterized protein): (embryonic stage 14, RNA in situ); (embryonic stage 13, RNA in situ); 2 more
- CG2003: (embryonic stage 16, RNA in situ); (embryonic stage 15, RNA in situ); 2 more
- CG2246: (embryonic stage 16, RNA in situ); (embryonic stage 13, RNA in situ); 2 more
- CG2656: (embryonic stage 13, RNA in situ); (embryonic stage 16, RNA in situ); 2 more
- CG2931: (embryonic stage 15, RNA in situ); (embryonic stage 13, RNA in situ); 2 more
- CG30159: (embryonic stage 15, RNA in situ); (embryonic stage 16, RNA in situ); 2 more
- CG30349: (embryonic stage 15, RNA in situ); (embryonic stage 14, RNA in situ); 2 more
- CG30460: (embryonic stage 16, RNA in situ); (embryonic stage 13, RNA in situ); 2 more
- CG31038: (embryonic stage 15, RNA in situ); (embryonic stage 13, RNA in situ); 2 more
- CG3107: (embryonic stage 13, RNA in situ); (embryonic stage 16, RNA in situ); 2 more
- CG31100: (embryonic stage 16, RNA in situ); (embryonic stage 13, RNA in situ); 2 more
- CG31999: (embryonic stage 14, RNA in situ); (embryonic stage 13, RNA in situ); 2 more
- CG32278: (embryonic stage 15, RNA in situ); (embryonic stage 14, RNA in situ); 2 more
- CG32344: (embryonic stage 16, RNA in situ); (embryonic stage 14, RNA in situ); 2 more
- CG32409: (embryonic stage 13, RNA in situ); (embryonic stage 15, RNA in situ); 2 more
- CG32486: (embryonic stage 13, RNA in situ); (embryonic stage 16, RNA in situ); 2 more
- CG32500: (embryonic stage 14, RNA in situ); (embryonic stage 13, RNA in situ); 2 more
- CG32625: (embryonic stage 13, RNA in situ); (embryonic stage 14, RNA in situ); 2 more
- CG32813: (embryonic stage 15, RNA in situ); (embryonic stage 16, RNA in situ); 2 more
- CG32857: (embryonic stage 16, RNA in situ); (embryonic stage 14, RNA in situ); 2 more
- CG33144: (embryonic stage 15, RNA in situ); (embryonic stage 16, RNA in situ); 2 more
- CG33217: (embryonic stage 13, RNA in situ); (embryonic stage 14, RNA in situ); 2 more
- CG33502: (embryonic stage 16, RNA in situ); (embryonic stage 14, RNA in situ); 2 more
- CG33521: (embryonic stage 16, RNA in situ); (embryonic stage 14, RNA in situ); 2 more
- CG33672: (embryonic stage 16, RNA in situ); (embryonic stage 15, RNA in situ); 2 more
- CG34149 (uncharacterized protein): (embryonic stage 13, RNA in situ); (embryonic stage 16, RNA in situ); 2 more
- CG34179 (uncharacterized protein): (embryonic stage 15, RNA in situ); (embryonic stage 13, RNA in situ); 2 more
- CG3420: (embryonic stage 13, RNA in situ); (embryonic stage 15, RNA in situ); 2 more
- CG3434: (embryonic stage 13, RNA in situ); (embryonic stage 15, RNA in situ); 2 more
- CG34417: (embryonic stage 16, RNA in situ); (embryonic stage 15, RNA in situ); 2 more
- CG3663: (embryonic stage 13, RNA in situ); (embryonic stage 15, RNA in situ); 2 more
- CG3808: (embryonic stage 14, RNA in situ); (embryonic stage 15, RNA in situ); 2 more
- CG3902: (embryonic stage 14, RNA in situ); (embryonic stage 16, RNA in situ); 2 more
- CG4069: (embryonic stage 13, RNA in situ); (embryonic stage 14, RNA in situ); 2 more
- CG42319: (embryonic stage 15, RNA in situ); (embryonic stage 13, RNA in situ); 2 more
- CG4239: (embryonic stage 14, RNA in situ); (embryonic stage 16, RNA in situ); 2 more
- CG42507: (embryonic stage 13, RNA in situ); (embryonic stage 16, RNA in situ); 2 more
- CG42724: (embryonic stage 14, RNA in situ); (embryonic stage 15, RNA in situ); 2 more
- CG42788 (uncharacterized protein): (embryonic stage 15, RNA in situ); (embryonic stage 13, RNA in situ); 2 more
- CG42837: (embryonic stage 14, RNA in situ); (embryonic stage 13, RNA in situ); 2 more
- CG43078: (embryonic stage 16, RNA in situ); (embryonic stage 13, RNA in situ); 2 more
- CG44838: (embryonic stage 15, RNA in situ); (embryonic stage 13, RNA in situ); 2 more
- CG4619: (embryonic stage 13, RNA in situ); (embryonic stage 14, RNA in situ); 2 more
- CG4679: (embryonic stage 13, RNA in situ); (embryonic stage 16, RNA in situ); 2 more
- CG4882: (embryonic stage 15, RNA in situ); (embryonic stage 14, RNA in situ); 2 more
- CG4945: (embryonic stage 14, RNA in situ); (embryonic stage 16, RNA in situ); 2 more
- CG4972 (uncharacterized protein): (embryonic stage 14, RNA in situ); (embryonic stage 16, RNA in situ); 2 more
- CG4975: (embryonic stage 14, RNA in situ); (embryonic stage 16, RNA in situ); 2 more
- CG4984: (embryonic stage 15, RNA in situ); (embryonic stage 14, RNA in situ); 2 more
- CG5023: (embryonic stage 13, RNA in situ); (embryonic stage 14, RNA in situ); 2 more
- CG5033: (embryonic stage 14, RNA in situ); (embryonic stage 13, RNA in situ); 2 more
- CG5080: (embryonic stage 13, RNA in situ); (embryonic stage 16, RNA in situ); 2 more
- CG5114: (embryonic stage 15, RNA in situ); (embryonic stage 14, RNA in situ); 2 more
- CG5177: (embryonic stage 16, RNA in situ); (embryonic stage 15, RNA in situ); 2 more
- CG5381: (embryonic stage 14, RNA in situ); (embryonic stage 13, RNA in situ); 2 more
- CG5504: (embryonic stage 16, RNA in situ); (embryonic stage 15, RNA in situ); 2 more
- CG5641 (uncharacterized protein): (embryonic stage 15, RNA in situ); (embryonic stage 16, RNA in situ); 2 more
- CG5800: (embryonic stage 15, RNA in situ); (embryonic stage 14, RNA in situ); 2 more
- CG5886: (embryonic stage 14, RNA in situ); (embryonic stage 13, RNA in situ); 2 more
- CG6028: (embryonic stage 14, RNA in situ); (embryonic stage 16, RNA in situ); 2 more
- CG6106: (embryonic stage 14, RNA in situ); (embryonic stage 16, RNA in situ); 2 more
- CG6429: (embryonic stage 14, RNA in situ); (embryonic stage 16, RNA in situ); 2 more
- CG6724: (embryonic stage 13, RNA in situ); (embryonic stage 15, RNA in situ); 2 more
- CG6766: (embryonic stage 14, RNA in situ); (embryonic stage 15, RNA in situ); 2 more
- CG6769 (uncharacterized protein): (embryonic stage 16, RNA in situ); (embryonic stage 13, RNA in situ); 2 more
- CG6891: (embryonic stage 15, RNA in situ); (embryonic stage 13, RNA in situ); 2 more
- CG6937: (embryonic stage 13, RNA in situ); (embryonic stage 15, RNA in situ); 2 more
- CG6972: (embryonic stage 13, RNA in situ); (embryonic stage 16, RNA in situ); 2 more
- CG7006: (embryonic stage 13, RNA in situ); (embryonic stage 15, RNA in situ); 2 more
- CG7071: (embryonic stage 15, RNA in situ); (embryonic stage 13, RNA in situ); 2 more
- CG7115: (embryonic stage 16, RNA in situ); (embryonic stage 13, RNA in situ); 2 more
- CG7182: (embryonic stage 14, RNA in situ); (embryonic stage 15, RNA in situ); 2 more
- CG7215: (embryonic stage 16, RNA in situ); (embryonic stage 13, RNA in situ); 2 more
- CG7458: (embryonic stage 16, RNA in situ); (embryonic stage 15, RNA in situ); 2 more
- CG7519: (embryonic stage 16, RNA in situ); (embryonic stage 15, RNA in situ); 2 more
- CG7702: (embryonic stage 13, RNA in situ); (embryonic stage 14, RNA in situ); 2 more
- CG7841: (embryonic stage 16, RNA in situ); (embryonic stage 15, RNA in situ); 2 more
- CG7920: (embryonic stage 13, RNA in situ); (embryonic stage 15, RNA in situ); 2 more
- CG7987: (embryonic stage 15, RNA in situ); (embryonic stage 14, RNA in situ); 2 more
- CG8010 (uncharacterized protein): (embryonic stage 14, RNA in situ); (embryonic stage 15, RNA in situ); 2 more
- CG8173: (embryonic stage 14, RNA in situ); (embryonic stage 16, RNA in situ); 2 more
- CG8229: (embryonic stage 15, RNA in situ); (embryonic stage 14, RNA in situ); 2 more
- CG8289 (uncharacterized protein): (embryonic stage 13, RNA in situ); (embryonic stage 15, RNA in situ); 2 more
- CG8353: (embryonic stage 16, RNA in situ); (embryonic stage 13, RNA in situ); 2 more
- CG8366 (uncharacterized protein): (embryonic stage 16, RNA in situ); (embryonic stage 15, RNA in situ); 2 more
- CG8414: (embryonic stage 16, RNA in situ); (embryonic stage 15, RNA in situ); 2 more
- CG8461: (embryonic stage 16, RNA in situ); (embryonic stage 14, RNA in situ); 2 more
- CG8519: (embryonic stage 13, RNA in situ); (embryonic stage 15, RNA in situ); 2 more
- CG8531: (embryonic stage 14, RNA in situ); (embryonic stage 16, RNA in situ); 2 more
